Organism: Homo sapiens
Source: KEA3, PhosphoSitePlus 2021 library
Content: substrates from PhosphoSitePlus

Substrates (1):
EIF2S1

Kinase: EIF2AK1 (eukaryotic translation initiation factor 2 alpha kinase 1)
